# ANKDD1A

Organism: Homo sapiens
Source: miEAA, miRTarBase mature

microRNAs (9):
- hsa-miR-101-3p
- hsa-miR-25-5p
- hsa-miR-4695-5p
- hsa-miR-582-5p
- hsa-miR-655-5p
- hsa-miR-658
- hsa-miR-665
- hsa-miR-6807-5p
- hsa-miR-6840-3p
